# Ischemic attack transient

Organism: Rattus norvegicus
Source: miEAA, MNDR precursor

microRNAs (1):
- rno-mir-15b
